Organism: Rattus norvegicus
Source: miEAA, miRTarBase mature

microRNAs (2):
rno-miR-30c-1-3p rno-miR-384-5p

microRNA set: Pik3cd
